Cell type: Stem cells, Ureters and lower tubules
Species: Drosophila melanogaster
Database: singleCellBase
Subtypes: Renal stem cells
Papers: An abundant quiescent stem cell population in Drosophila Malpighian tubules protects principal cells from kidney stones
Tissue: Ureters and lower tubules

Markers, PMID 32175841 (1):
esg
